GO term: F-actin capping protein complex
Species: Danio rerio
Database: Gene Ontology annotations
Description: A heterodimer consisting of alpha and beta subunits that binds to and caps the barbed ends of actin filaments, thereby regulating the polymerization of actin monomers but not severing actin filaments.
Identifier: GO:0008290
Parent terms: is a protein-containing complex; part of actin cytoskeleton
Aspect: cellular component
Evidence codes: IBA biological aspect of ancestor; IEA electronic annotation

Genes annotated directly (1):
- capzb (capping actin protein of muscle Z-line subunit beta): part of, IEA; IBA
